eary
Homo sapiens, Harmonizome dataset GeneRIF Biological Term Annotations

Set type: biological term
Association: gene-biological term associations from literature-supported statements describing functions of genes
Measurement: association by literature curation

Genes (7):
- CRB1 (crumbs cell polarity complex component 1)
- CRP (C-reactive protein)
- INS (insulin)
- LEP (leptin)
- MTHFR (methylenetetrahydrofolate reductase)
- PTGS2 (prostaglandin-endoperoxide synthase 2)
- SERPINE1 (serpin family E member 1)
